# BL974 (PNKP)

Organism: Homo sapiens
Source: Harmonizome dataset NURSA Protein Complexes
Set type: protein complex
Association: protein-protein complex associations by identification of protein in complex recovered using IP-MS
Measurement: protein complex by immuno-precipitation followed by mass spectrometry

Genes (52):
MOV10L1 HSPA2 HSPA6 POLR3B C4B SPTA1 HNRNPU VASP TP53BP1 HSPA5 MCM2 TUBB HMBOX1 EIF4A2 ITIH2 ZMAT4 KCNIP3 POLR1C POLR3D PNKP F3 HSPA8 SRRT POLR3C DDX17
SYNE1 TUBA3E WDFY1 ARMH1 LMNA FNBP1L HNRNPA1 KIF2C DCD HSP90AB1 FLNA RUVBL2 PRKRA TUBB6 IFNA21 SEPTIN7 SHMT2 SPACA7 POLR3H RBBP7 FYTTD1 POLR3A PTPN1 TUBB2A ARHGAP21
TUBB4B SEPTIN10
